Organism: Homo sapiens
Source: Rat Genome Database disease ontology annotations
Evidence codes: EXP inferred from experiment; IAGP association of genotype and phenotype

Genes annotated directly (2):
- FARS2 (phenylalanyl-tRNA synthetase 2, mitochondrial): IAGP from ClinVar PMID:25741868
- MYOT (myotilin): EXP from CTD PMID:15111675; IAGP from ClinVar; IAGP from OMIM; 1 more

Disease: myofibrillar myopathy 3
A myofibrillar myopathy that has material basis in heterozygous mutation in the MYOT gene on chromosome 5q31.
Identifier: DOID:0080094
Synonyms: autosomal dominant limb-girdle muscular dystrophy type 1A; autosomal dominant spheroid body myopathy; LGMD1; LGMD 1A; LGMD1A; limb-girdle muscular dystrophy due to myotilin deficiency
Parent terms: is a myofibrillar myopathy; is a autosomal dominant limb-girdle muscular dystrophy
